synaptic membrane adhesion
Mus musculus, Gene Ontology annotations

The attachment of presynaptic membrane to postsynaptic membrane via adhesion molecules that are at least partially embedded in the plasma membrane.

Identifier: GO:0099560
Synonyms: synapse adhesion between pre- and post-synapse
Parent terms: is a cell-cell adhesion; part of synapse organization
Aspect: biological process
Evidence codes: EXP inferred from experiment; IBA biological aspect of ancestor; IDA direct assay; IEA electronic annotation; IEP expression pattern; IMP mutant phenotype; ISO sequence orthology; NAS non-traceable author statement

Genes annotated directly (33):
- Ptprd (protein tyrosine phosphatase receptor type D): involved in, IDA (occurs in cerebral cortex neuron) PMID:21940441; IBA; ISO; IEA
- Cadm3 (cell adhesion molecule 3): involved in, ISO
- Pcdh17 (protocadherin 17): involved in, IDA (occurs in glutamatergic synapse; occurs in striatum) PMID:23684785; IDA (occurs in GABA-ergic synapse; occurs in globus pallidus) PMID:23684785; IMP (occurs in glutamatergic synapse; occurs in striatum) PMID:23684785; IMP (occurs in GABA-ergic synapse; occurs in globus pallidus) PMID:23684785
- Lrrc4 (leucine rich repeat containing 4): involved in, IBA; ISO
- Nlgn1 (neuroligin 1): involved in, IDA (occurs in hippocampal formation) PMID:12796785; IMP (occurs in hippocampal formation) PMID:12796785; IMP PMID:26771491
- Tenm3 (teneurin transmembrane protein 3): involved in, IDA (occurs in glutamatergic synapse; occurs in hippocampal formation) PMID:35484136; IBA
- Tenm2 (teneurin transmembrane protein 2): involved in, IBA
- Tenm4 (teneurin transmembrane protein 4): involved in, IDA (occurs in glutamatergic synapse; occurs in hippocampal formation) PMID:35484136; NAS (occurs in glutamatergic synapse; occurs in hippocampal formation) PMID:35484136; IBA
- Tenm1 (teneurin transmembrane protein 1): involved in, IBA
- Elfn2 (leucine rich repeat and fibronectin type III, extracellular 2): involved in, IDA PMID:31485013; IMP PMID:31485013; IEA
- Cdh10 (cadherin 10): involved in, IDA (occurs in glutamatergic synapse; occurs in hippocampal formation) PMID:28957665; IMP (occurs in glutamatergic synapse; occurs in hippocampal formation) PMID:28957665; IBA; IEA
- Cdh6 (cadherin 6): involved in, IDA (occurs in glutamatergic synapse; occurs in hippocampal formation) PMID:28957665; IMP (occurs in glutamatergic synapse; occurs in hippocampal formation) PMID:28957665; IBA; IEA
- Gpc4 (glypican 4): involved in, IDA (occurs in glutamatergic synapse; occurs in hippocampal formation) PMID:23911103; IMP (occurs in glutamatergic synapse; occurs in hippocampal formation) PMID:23911103; IBA
- Igsf9b (immunoglobulin superfamily, member 9B): involved in, IDA (occurs in GABA-ergic synapse; occurs in hippocampal formation) PMID:23751499; IMP (occurs in GABA-ergic synapse; occurs in hippocampal formation) PMID:23751499
- Nrg1 (neuregulin 1): involved in, EXP (occurs in mossy fiber rosette) PMID:10686589; IDA (occurs in mossy fiber rosette) PMID:10686589; IMP (occurs in mossy fiber rosette) PMID:10686589
- Flrt3 (fibronectin leucine rich transmembrane protein 3): involved in, IDA (occurs in glutamatergic synapse; occurs in hippocampal formation) PMID:22405201; IMP (occurs in glutamatergic synapse; occurs in hippocampal formation) PMID:22405201
- Il1rap (interleukin 1 receptor accessory protein): involved in, IDA (occurs in glutamatergic synapse; occurs in cerebral cortex) PMID:22357843; IMP (occurs in glutamatergic synapse; occurs in cerebral cortex) PMID:22357843
- Efna5 (ephrin A5): involved in, IDA (occurs in GABA-ergic synapse; occurs in cerebral cortex) PMID:22275477; IEP (occurs in GABA-ergic synapse; occurs in cerebral cortex) PMID:22275477; IMP (occurs in GABA-ergic synapse; occurs in cerebral cortex) PMID:22275477
- Lrfn3 (leucine rich repeat and fibronectin type III domain containing 3): involved in, ISO; IEA
- Ntng1 (netrin G1): involved in, IDA (occurs in glutamatergic synapse; occurs in hippocampal formation) PMID:25411505; IEP (occurs in glutamatergic synapse; occurs in hippocampal formation) PMID:25411505; IMP (occurs in glutamatergic synapse; occurs in hippocampal formation) PMID:25411505; IEA; 1 more
- Ntng2 (netrin G2): involved in, IDA (occurs in glutamatergic synapse; occurs in hippocampal formation) PMID:16980967; IMP (occurs in glutamatergic synapse; occurs in hippocampal formation) PMID:16980967; IEA
- Cdh9 (cadherin 9): involved in, IDA (occurs in hippocampal mossy fiber to CA3 synapse) PMID:21867881; IDA (occurs in glutamatergic synapse; occurs in hippocampal formation) PMID:21867881; IMP (occurs in hippocampal mossy fiber to CA3 synapse) PMID:21867881; IMP (occurs in glutamatergic synapse; occurs in hippocampal formation) PMID:21867881; 5 more
- Sparcl1 (SPARC-like 1): involved in, IDA (occurs in glutamatergic synapse; occurs in dorsal plus ventral thalamus) PMID:26771491; IMP (occurs in glutamatergic synapse; occurs in dorsal plus ventral thalamus) PMID:26771491
- Lrfn4 (leucine rich repeat and fibronectin type III domain containing 4): involved in, IDA (occurs in hippocampal formation) PMID:20410109; IMP (occurs in hippocampal formation) PMID:20410109; IBA
- Nrxn1 (neurexin I): involved in, IDA (occurs in hippocampal formation) PMID:12796785; IMP (occurs in hippocampal formation) PMID:12796785; IMP PMID:26771491
- Cadm2 (cell adhesion molecule 2): involved in, ISO
- Epha3 (Eph receptor A3): involved in, IDA (occurs in GABA-ergic synapse; occurs in cerebral cortex) PMID:22275477; IMP (occurs in GABA-ergic synapse; occurs in cerebral cortex) PMID:22275477
- Cadm1 (cell adhesion molecule 1): involved in, IDA (occurs in forebrain) PMID:18003830; IEP (occurs in forebrain) PMID:18003830
- Elfn1 (leucine rich repeat and fibronectin type III, extracellular 1): involved in, IDA (occurs in glutamatergic synapse; occurs in hippocampal formation) PMID:25047565; IEP (occurs in glutamatergic synapse; occurs in hippocampal formation) PMID:25047565; IMP (occurs in glutamatergic synapse; occurs in hippocampal formation) PMID:25047565; IEA
- Il1rapl1 (interleukin 1 receptor accessory protein-like 1): involved in, IDA (occurs in cerebral cortex neuron) PMID:21940441
- Itga3 (integrin alpha 3): involved in, IDA (occurs in neuromuscular junction) PMID:28386022; IMP (occurs in neuromuscular junction) PMID:28386022
- Lrrc4c (leucine rich repeat containing 4C): involved in, IDA (occurs in glutamatergic synapse; occurs in hippocampal formation) PMID:25411505; IEP (occurs in glutamatergic synapse; occurs in hippocampal formation) PMID:25411505; IMP (occurs in glutamatergic synapse; occurs in hippocampal formation) PMID:25411505; IBA; 2 more
- Cadm4 (cell adhesion molecule 4): involved in, ISO

Genes annotated directly: involved in, IBA; ISO; IEA (4):
- Lrfn5 (leucine rich repeat and fibronectin type III domain containing 5)
- Ptprs (protein tyrosine phosphatase receptor type S)
- Ptprf (protein tyrosine phosphatase receptor type F)
- Lrrc4b (leucine rich repeat containing 4B)

Genes annotated directly: involved in, IEA; ISO (4):
Slitrk1, Slitrk2, Slitrk3, Slitrk5
